# MP_INCREASED_MEMORY_T_CELL_NUMBER

Organism: Mus musculus
Source: MSigDB 2026.2.Mm, Mammalian Phenotype Ontology

increase in the number of distinctly differentiated long-lived T cells that have the phenotype CD45RO-positive and CD127-positive

Members (134):
- Apbb1ip (amyloid beta precursor protein binding family B member 1 interacting protein)
- Arhgef1 (Rho guanine nucleotide exchange factor 1)
- Arpc1b (actin related protein 2/3 complex, subunit 1B)
- Asb7 (ankyrin repeat and SOCS box-containing 7)
- Atm (ataxia telangiectasia mutated)
- Bach2 (BTB and CNC homology, basic leucine zipper transcription factor 2)
- Bcl3 (B cell leukemia/lymphoma 3)
- Casp8 (caspase 8)
- Cd22 (CD22 antigen)
- Cd38 (CD38 antigen)
- Cd3e (CD3 antigen, epsilon polypeptide)
- Cd8b1 (CD8 subunit beta 1)
- Cdkn1a (cyclin dependent kinase inhibitor 1A)
- Cimap2 (ciliary microtubule associated protein 2)
- Clip2 (CAP-GLY domain containing linker protein 2)
- Cog6 (component of oligomeric golgi complex 6)
- Cpm (carboxypeptidase M)
- Ctla4 (cytotoxic T-lymphocyte-associated protein 4)
- Ctsl (cathepsin L)
- Cxcr2 (C-X-C motif chemokine receptor 2)
- Dcaf15 (DDB1 and CUL4 associated factor 15)
- Dcaf5 (DDB1 and CUL4 associated factor 5)
- Dck (deoxycytidine kinase)
- Dclre1c (DNA cross-link repair 1C)
- Def6 (differentially expressed in FDCP 6)
- Diaph1 (diaphanous related formin 1)
- Dicer1 (dicer 1, ribonuclease type III)
- Dnajc3 (DnaJ heat shock protein family (Hsp40) member C3)
- Dock2 (dedicator of cyto-kinesis 2)
- Dock8 (dedicator of cytokinesis 8)
- Dph6 (diphthamine biosynthesis 6)
- Duoxa2 (dual oxidase maturation factor 2)
- Dusp5 (dual specificity phosphatase 5)
- E2f2 (E2F transcription factor 2)
- Elmo1 (engulfment and cell motility 1)
- Fas (Fas cell surface death receptor)
- Fbxo7 (F-box protein 7)
- Fgl1 (fibrinogen-like protein 1)
- Fnip1 (folliculin interacting protein 1)
- Gk5 (glycerol kinase 5)
- Grap2 (GRB2-related adaptor protein 2)
- Grk6 (G protein-coupled receptor kinase 6)
- Hbs1l (Hbs1-like (S. cerevisiae))
- Hoxc13 (homeobox C13)
- Ighg2c (immunoglobulin heavy constant gamma 2C)
- Ikzf1 (IKAROS family zinc finger 1)
- Il20rb (interleukin 20 receptor beta)
- Il2ra (interleukin 2 receptor, alpha chain)
- Il2rb (interleukin 2 receptor, beta chain)
- Inpp5d (inositol polyphosphate-5-phosphatase D)
- Irf2 (interferon regulatory factor 2)
- Itgb2 (integrin beta 2)
- Itk (IL2 inducible T cell kinase)
- Jak3 (Janus kinase 3)
- Klk10 (kallikrein related-peptidase 10)
- Krt1 (keratin 1)
- Lair1 (leukocyte-associated Ig-like receptor 1)
- Lat (linker for activation of T cells)
- Lat2 (linker for activation of T cells family, member 2)
- Lepr (leptin receptor)
- Lig4 (ligase IV, DNA, ATP-dependent)
- Lmbr1l (limb region 1 like)
- Man2a1 (mannosidase 2, alpha 1)
- Mettl5 (methyltransferase 5, N6-adenosine)
- Mta1 (metastasis associated 1)
- Ncf2 (neutrophil cytosolic factor 2)
- Nckap1l (NCK associated protein 1 like)
- Nfil3 (nuclear factor, interleukin 3, regulated)
- Nfkb1 (nuclear factor of kappa light polypeptide gene enhancer in B cells 1, p105)
- Nfkbia (nuclear factor of kappa light polypeptide gene enhancer in B cells inhibitor, alpha)
- Nfkbib (nuclear factor of kappa light polypeptide gene enhancer in B cells inhibitor, beta)
- Nlrp1a (NLR family, pyrin domain containing 1A)
- Nmt1 (N-myristoyltransferase 1)
- Nrde2 (nrde-2 necessary for RNA interference, domain containing)
- Nudcd3 (NudC domain containing 3)
- Nup210 (nucleoporin 210)
- Nxn (nucleoredoxin)
- Pank2 (pantothenate kinase 2)
- Parp1 (poly (ADP-ribose) polymerase family, member 1)
- Pax5 (paired box 5)
- Pepd (peptidase D)
- Pi4ka (phosphatidylinositol 4-kinase alpha)
- Pik3r1 (phosphoinositide-3-kinase regulatory subunit 1)
- Plcg2 (phospholipase C, gamma 2)
- Pnp (purine-nucleoside phosphorylase)
- Ppp3cb (protein phosphatase 3, catalytic subunit, beta isoform)
- Prkch (protein kinase C, eta)
- Prkdc (protein kinase, DNA activated, catalytic polypeptide)
- Psmb11 (proteasome (prosome, macropain) subunit, beta type, 11)
- Ptpn22 (protein tyrosine phosphatase, non-receptor type 22 (lymphoid))
- Ptpn6 (protein tyrosine phosphatase, non-receptor type 6)
- Ptprc (protein tyrosine phosphatase receptor type C)
- Rac2 (Rac family small GTPase 2)
- Rag1 (recombination activating 1)
- Rasgrp1 (RAS guanyl releasing protein 1)
- Rassf5 (Ras association (RalGDS/AF-6) domain family member 5)
- Rel (Rel proto-oncogene, NFKB subunit)
- Rigi (RNA sensor RIG-I)
- Rorc (RAR-related orphan receptor gamma)
- Sh2b3 (SH2B adaptor protein 3)
- Slc6a4 (solute carrier family 6 (neurotransmitter transporter, serotonin), member 4)
- Slco4c1 (solute carrier organic anion transporter family, member 4C1)
- Snap25 (synaptosomal-associated protein 25)
- Snrnp40 (small nuclear ribonucleoprotein 40 (U5))
- Spred1 (sprouty protein with EVH-1 domain 1, related sequence)
- Stat1 (signal transducer and activator of transcription 1)
- Stat5b (signal transducer and activator of transcription 5B)
- Stk17b (serine/threonine kinase 17b (apoptosis-inducing))
- Stk4 (serine/threonine kinase 4)
- Syk (spleen tyrosine kinase)
- Tap2 (transporter 2, ATP-binding cassette, sub-family B (MDR/TAP))
- Tbx21 (T-box 21)
- Tcf12 (transcription factor 12)
- Tespa1 (thymocyte expressed, positive selection associated 1)
- Tg (thyroglobulin)
- Themis (thymocyte selection associated)
- Tlr7 (toll-like receptor 7)
- Tmprss6 (transmembrane serine protease 6)
- Tnf (tumor necrosis factor)
- Tnfrsf1a (tumor necrosis factor receptor superfamily, member 1a)
- Tnfrsf9 (tumor necrosis factor receptor superfamily, member 9)
- Tnfsf12 (tumor necrosis factor (ligand) superfamily, member 12)
- Tnfsf13 (tumor necrosis factor (ligand) superfamily, member 13)
- Tnk2 (tyrosine kinase, non-receptor, 2)
- Tpp2 (tripeptidyl peptidase II)
- Trp53bp1 (transformation related protein 53 binding protein 1)
- Ube3c (ubiquitin protein ligase E3C)
- Unc93b1 (unc-93 homolog B1, TLR signaling regulator)
- Vav1 (vav guanine nucleotide exchange factor 1)
- Xrcc5 (X-ray repair complementing 5)
- Zap70 (zeta-chain (TCR) associated protein kinase)
- Zbtb1 (zinc finger and BTB domain containing 1)
- Zc3h12a (zinc finger CCCH type containing 12A)
- Zc3h12c (zinc finger CCCH type containing 12C)

Exact source: MP:0008049
